GO term: taste receptor binding
Species: Mus musculus
Database: Gene Ontology annotations
Description: Binding to a taste receptor.
Identifier: GO:0031883
Parent terms: is a G protein-coupled receptor binding
Aspect: molecular function
Evidence codes: IBA biological aspect of ancestor; IPI physical interaction

Genes annotated directly (1):
- Reep2 (receptor accessory protein 2): enables, IPI with Tas1r3 (occurs in taste receptor cell; occurs in circumvallate papillae; has input Tas1r3) PMID:20943918; IPI with Tas1r2 (occurs in taste receptor cell; occurs in circumvallate papillae; has input Tas1r2) PMID:20943918; IBA
